Organism: Caenorhabditis elegans
Source: Gene Ontology annotations
Aspect: biological process
Evidence codes: IMP mutant phenotype

Genes annotated directly (1):
- ral-1 (small monomeric GTPase): involved in, IMP PMID:25102190

GO term: regulation of exocyst localization
Any process that modulates the localization of exocysts. An exocyst is a protein complex peripherally associated with the plasma membrane that determines where vesicles dock and fuse.
Identifier: GO:0060178
Synonyms: regulation of exocyst localisation
Parent terms: is a regulation of localization
Regulates: regulates exocyst localization
